Organism: Homo sapiens
Source: Enrichr library DisGeNET
Set type: genes associated with a disease
Resource: https://www.disgenet.org

Genes (29):
- ACVR1 (activin A receptor type 1)
- ANOS1 (anosmin 1)
- ASXL1 (ASXL transcriptional regulator 1)
- BRCA1 (BRCA1 DNA repair associated)
- CHD7 (chromodomain helicase DNA binding protein 7)
- CREBBP (CREB binding lysine acetyltransferase)
- DERL2 (derlin 2)
- EDIL3 (EGF like and discoidin domains 3)
- EP300 (EP300 lysine acetyltransferase)
- FGFR1 (fibroblast growth factor receptor 1)
- FLNA (filamin A)
- FOXF1 (forkhead box F1)
- FTO (FTO alpha-ketoglutarate dependent dioxygenase)
- HCFC1 (host cell factor C1)
- HTC2 (hypertrichosis 2 (generalized, congenital))
- KMT2B (lysine methyltransferase 2B)
- KMT2D (lysine methyltransferase 2D)
- KRAS (KRas proto-oncogene, GTPase)
- MED12 (mediator complex subunit 12)
- MKKS (MKKS centrosomal shuttling protein)
- MYH9 (myosin heavy chain 9)
- PIGT (phosphatidylinositol glycan anchor biosynthesis class T)
- PIGV (phosphatidylinositol glycan anchor biosynthesis class V)
- PRODH (proline dehydrogenase 1)
- SALL1 (spalt like transcription factor 1)
- SLCO5A1 (solute carrier organic anion transporter family member 5A1)
- SULF1 (sulfatase 1)
- TNFRSF11A (TNF receptor superfamily member 11a)
- XIST (X inactive specific transcript)

Gene list: Congenital malformation syndrome
